# Nematode Infections

Organism: Homo sapiens
Source: Rat Genome Database disease ontology annotations
Evidence codes: ISO sequence orthology

Infections by nematodes, general or unspecified.

Genes annotated directly (12):
- MUC4 (mucin 4, cell surface associated): ISO PMID:16689826; ISO PMID:21155842
- PIK3R1 (phosphoinositide-3-kinase regulatory subunit 1): susceptibility, ISO PMID:11850627
- IL4 (interleukin 4): ISO PMID:17570971
- MUC17 (mucin 17, cell surface associated): ISO PMID:16689826
- MUC5AC (mucin 5AC, oligomeric mucus/gel-forming): resistance, ISO PMID:20138044; ISO PMID:22269441
- CYP1A1 (cytochrome P450 family 1 subfamily A member 1): ISO PMID:12621079
- IL33R (interleukin 33 receptor): severity, ISO PMID:27697499
- TNFRSF1A (TNF receptor superfamily member 1A): ISO PMID:20695884
- MUC3A (mucin 3A, cell surface associated): ISO PMID:16689826
- MUC13 (mucin 13, cell surface associated): ISO PMID:21155842
- MUC2 (mucin 2, oligomeric mucus/gel-forming): ISO PMID:16689826; ISO PMID:20138044
- IL33 (interleukin 33): ISO PMID:22331917

Further genes annotated to more specific terms (31):
IL17F IL10 MAG LTA PRG2 IL2 MBP AICDA IL17A IL13 HLA-DPA1 FOXP1 SLC17A8 HLA-DQA1 OLIG2 IL18 MOBP MPO TNF TFF2 IL1R1 IFNG TLR4 TSLP IL22
PLAU IL3 IL6 IL5 SLC6A4 CCL11

Identifier: DOID:9002992
Synonyms: Nematoda infectious disease; Nematode Infection
Parent terms: is a parasitic helminthiasis infectious disease
Child terms with annotated genes: Larva Migrans (3); Secernentea Infections (28); Adenophorea Infections (8)
